GO term: polysaccharide biosynthetic process
Species: Escherichia coli K-12
Database: Gene Ontology annotations
Description: The chemical reactions and pathways resulting in the formation of a polysaccharide, a polymer of many (typically more than 10) monosaccharide residues linked glycosidically.
Identifier: GO:0000271
Synonyms: glycan biosynthesis; glycan biosynthetic process; polysaccharide anabolism; polysaccharide biosynthesis; polysaccharide formation; polysaccharide synthesis
Parent terms: is a polysaccharide metabolic process; is a macromolecule biosynthetic process; is a carbohydrate biosynthetic process
Child terms with annotated genes: lipopolysaccharide biosynthetic process (58); O antigen biosynthetic process (7); enterobacterial common antigen biosynthetic process (14); glucan biosynthetic process (14); capsule polysaccharide biosynthetic process (4); slime layer polysaccharide biosynthetic process (10)
Aspect: biological process
Evidence codes: IBA biological aspect of ancestor; IDA direct assay; IEA electronic annotation; IMP mutant phenotype; ISS sequence or structural similarity

Genes annotated directly (14):
- wecC (UDP-N-acetyl-D-mannosamine dehydrogenase): involved in, IEA; IBA
- yjbH (putative lipoprotein YjbH): involved in, IMP PMID:17379715
- rffH (glucose-1-phosphate thymidylyltransferase 2): involved in, IDA PMID:7559340; IBA
- cpsB (mannose-1-phosphate guanylyltransferase): involved in, IEA
- rfbD (dTDP-4-dehydrorhamnose reductase): involved in, ISS; IBA
- rffG (dTDP-glucose 4,6-dehydratase 2): involved in, IDA PMID:7559340
- yjbF (lipoprotein YjbF): involved in, IMP PMID:17379715
- yjbE (uncharacterized protein YjbE): involved in, IMP PMID:17379715; IMP PMID:18997023
- rfbB (dTDP-glucose 4,6-dehydratase 1): involved in, ISS
- rfbC (dTDP-4-dehydrorhamnose 3,5-epimerase): involved in, ISS; IBA
- yfdG (putative bactoprenol-linked glucose translocase): involved in, IEA
- ugd (UDP-glucose 6-dehydrogenase): involved in, IEA
- nfrB (cyclic di-3',5'-guanylate-activated glycosyltransferase): involved in, IDA PMID:34903052
- yjbG (capsule biosynthesis GfcC family protein YjbG): involved in, IMP PMID:17379715

Genes annotated directly: involved in, IBA (5):
arnB, wecE, rfbA, wecB, waaL

Further genes annotated to more specific terms (82):
glgC, wcaM, wecH, arnT, wzzB, opgC, eptA, rffC, lpxT, lpxP, wcaK, arnD, opgH, opgD, lpxL, glgB, wcaB, wcaC, mepK, eptC, rfaD, wcaE, kdsA, arnE, waaZ,
waaJ, wcaF, gutQ, arnF, wzyE, waaG, arnC, wcaA, waaO, yhbX, waaQ, gmhB, bcsC, opgE, galF, waaP, wcaD, wzxC, wzzE, waaB, mepH, waaA, wecF, glgA, waaF,
wbbI, lpxA, lpxM, yhjR, waaU, hldE, arnA, malQ, gmhA, waaS, glf, waaC, rffM, galU, wcaL, waaY, ycfT, rfbX, mepM, kdsC, kdsB, wbbJ, bcsA, lpxK, wzxE,
wbbK, wecA, kdsD, opgG, mepS, opgB, wcaI
